GO term: Nkx-2.5 complex
Species: Gallus gallus
Database: Gene Ontology annotations
Description: A transcription factor complex formed by two or more subunits of Nkx-2.5. Nkx-2.5 is an evolutionary conserved transcription factor important for the specification and differentiation of cardiomyocytes during heart development. It is also required for spleen development. It binds DNA either as a monomer, or a homodimer, or a heterodimer complex to activate or inhibit expression of genes.
Identifier: GO:1990664
Parent terms: is a RNA polymerase II transcription regulator complex
Aspect: cellular component
Evidence codes: IEA electronic annotation

Genes annotated directly (1):
- NKX2-5 (NK2 homeobox 5): part of, IEA
